DMS-273
Homo sapiens, Harmonizome dataset Sanger Dependency Map Cancer Cell Line Proteomics

cell line derived from Small Cell Lung Carcinoma Metastasis (Cell Model Passports, SIDM00522)

Link: https://cellmodelpassports.sanger.ac.uk/passports/SIDM00522
Set type: cell line
Association: gene-cell line associations by differential expression of genes across cell lines
Measurement: protein expression by mass spectrometry

Higher abundance (97):
- SETDB1 (SET domain bifurcated histone lysine methyltransferase 1)
- GEMIN5 (gem nuclear organelle associated protein 5)
- NPM3 (nucleophosmin/nucleoplasmin 3)
- MYCBP (MYC binding protein)
- GOLPH3L (golgi phosphoprotein 3 like)
- GMPS (guanosine monophosphate synthase)
- MACF1 (microtubule actin crosslinking factor 1)
- DDX3X (DEAD-box helicase 3 X-linked)
- MIOS (meiosis regulator for oocyte development)
- MCL1 (MCL1 apoptosis regulator, BCL2 family member)
- GGCT (gamma-glutamylcyclotransferase)
- MIR513A1 (microRNA 513a-1)
- PODXL2 (podocalyxin like 2)
- POLR2H (RNA polymerase II, I and III subunit H)
- FTO (FTO alpha-ketoglutarate dependent dioxygenase)
- EIF2B3 (eukaryotic translation initiation factor 2B subunit gamma)
- CEP57 (centrosomal protein 57)
- GNL3L (G protein nucleolar 3 like)
- FILIP1L (filamin A interacting protein 1 like)
- PNRC1 (proline rich nuclear receptor coactivator 1)
- PABPC4 (poly(A) binding protein cytoplasmic 4)
- PPIE (peptidylprolyl isomerase E)
- NDUFAF2 (NADH:ubiquinone oxidoreductase complex assembly factor 2)
- HPRT1 (hypoxanthine phosphoribosyltransferase 1)
- NUCLEOLIN (nucleolin multifunctional protein)
- CTPS1 (CTP synthase 1)
- LYSMD1 (LysM domain containing 1)
- SMAP2 (small ArfGAP2)
- UMPS (uridine monophosphate synthetase)
- TUBA4A (tubulin alpha 4a)
- XPO5 (exportin 5)
- DIMT1 (DIM1 rRNA methyltransferase and ribosome maturation factor)
- EEF2K (eukaryotic elongation factor 2 kinase)
- DNAAF5 (dynein axonemal assembly factor 5)
- NMD3 (NMD3 ribosome export adaptor)
- GEMIN7 (gem nuclear organelle associated protein 7)
- RFX5 (regulatory factor X5)
- TRPM4 (transient receptor potential cation channel subfamily M member 4)
- NISCH (nischarin)
- MKLN1 (muskelin 1)
- SLX9 (SLX9 ribosome biogenesis factor)
- POLR1C (RNA polymerase I and III subunit C)
- RWDD3 (RWD domain containing 3)
- CTSG (cathepsin G)
- POLR1E (RNA polymerase I subunit E)
- NOL7 (nucleolar protein 7)
- CAP1 (cyclase associated actin cytoskeleton regulatory protein 1)
- SNU13 (small nuclear ribonucleoprotein 13)
- TSLIG3A (tRNA splicing ligase complex subunit 3A)
- PPT1 (palmitoyl-protein thioesterase 1)
- SRPK1 (SRSF protein kinase 1)
- PSMD4 (proteasome 26S subunit ubiquitin receptor, non-ATPase 4)
- NFX1 (nuclear transcription factor, X-box binding 1)
- POLR2E (RNA polymerase II, I and III subunit E)
- TARS2 (threonyl-tRNA synthetase 2, mitochondrial)
- PM20D2 (peptidase M20 domain containing 2)
- C5orf22 (chromosome 5 open reading frame 22)
- CMSS1 (cms1 ribosomal small subunit homolog)
- NAPA (NSF attachment protein alpha)
- HRCT1 (histidine rich carboxyl terminus 1)
- ZMPSTE24 (zinc metallopeptidase STE24)
- CAD (carbamoyl-phosphate synthetase 2, aspartate transcarbamylase, and dihydroorotase)
- UCK2 (uridine-cytidine kinase 2)
- ZNF687 (zinc finger protein 687)
- EIF2S3 (eukaryotic translation initiation factor 2 subunit gamma)
- GNL3 (G protein nucleolar 3)
- ARNT (aryl hydrocarbon receptor nuclear translocator)
- VPS72 (vacuolar protein sorting 72 homolog)
- TRPC3 (transient receptor potential cation channel subfamily C member 3)
- TRMT1 (tRNA methyltransferase 1)
- RRP1B (ribosomal RNA processing 1B)
- ENSA (endosulfine alpha)
- EXOSC8 (exosome component 8)
- IMPDH1 (inosine monophosphate dehydrogenase 1)
- BZW2 (basic leucine zipper and W2 domains 2)
- TRIT1 (tRNA isopentenyltransferase 1)
- PSMG3 (proteasome assembly chaperone 3)
- TELO2 (telomere maintenance 2)
- PABPC3 (poly(A) binding protein cytoplasmic 3)
- AGMAT (agmatinase (putative))
- PI4KB (phosphatidylinositol 4-kinase beta)
- NUMBL (NUMB like endocytic adaptor protein)
- ARPIN (actin related protein 2/3 complex inhibitor)
- MIX23 (mitochondrial matrix import factor 23)
- TRMT10C (tRNA methyltransferase 10C, mitochondrial RNase P subunit)
- BLMH (bleomycin hydrolase)
- RPL34 (ribosomal protein L34)
- RBM28 (RNA binding motif protein 28)
- PAPSS1 (3'-phosphoadenosine 5'-phosphosulfate synthase 1)
- CERS2 (ceramide synthase 2)
- RPS19P3 (ribosomal protein S19 pseudogene 3)
- RLF (RLF zinc finger)
- GEMIN8 (gem nuclear organelle associated protein 8)
- PUS7 (pseudouridine synthase 7)
- SCNM1 (sodium channel modifier 1)
- PIP5K1A (phosphatidylinositol-4-phosphate 5-kinase type 1 alpha)
- BYSL (bystin like)

Lower abundance (98):
ADAM10, ARHGEF39, ARL6IP1, ATF7, BLTP2, CADM1, CADM3, CAPN1, CHMP6, CNTN5, CPLX1, CYP2S1, DAG1, DECR1, DOCK6, DPAGT1, DRC11, ECHDC2, ERAP1, ERGIC2, ESRRA, ESYT1, ETHE1, EVPL, GALT,
GHDC, GIMAP7, GNAI2, GPRIN3, GXYLT1, HMGCL, IFIT5, IGF2BP1, IMPACT, LOC100131795, LOXL1, LRRFIP2, LSR, MFSD6, MICALL1, MIER1, MLST8, MMAB, MUL1, MYOF, NCOA2, NPHS1, NT5C2, OR7E7P, OSGEPL1,
PABPC1, PALM3, PCDHB4, PCYT2, PLBD1, PLEKHA5, PNMT, POFUT2, PPCS, PRDX5, PRR14, RAB15, RAB5B, RBMS2, RGS22, RILPL1, RNF169, RUNX2, S100A16, SARDH, SEL1L, SGPL1, SIGIRR, SLC25A24, SLC4A2,
SPCS3, SRR, STXBP5, SUN2, SYT1, THEM6, THRAP3, TMEM11, TMEM132A, TXN2, UBE2L6, UFSP2, VPS37A, VRK2, VWA5B2, VWA8, WDFY1, YBX2, YIPF6, ZDHHC13, ZIC5, ZNF384, ZNF608
